# protein unfolding

Organism: Saccharomyces cerevisiae S288C
Source: Gene Ontology annotations
Aspect: biological process
Evidence codes: IBA biological aspect of ancestor; IDA direct assay; IEA electronic annotation; IMP mutant phenotype; NAS non-traceable author statement

The process of assisting in the disassembly of non-covalent linkages in a protein or protein aggregate, often where the proteins are in a non-functional or denatured state.

Genes annotated directly (12):
- APJ1 (Apj1p): involved in, IMP PMID:32492414
- ARB1 (ATP-binding cassette family ATPase ARB1): acts upstream of or within, IMP PMID:32320318
- CDC48 (AAA family ATPase CDC48): involved in, NAS PMID:31249134
- GCN20 (putative AAA family ATPase GCN20): acts upstream of or within, IMP PMID:32320318
- HSP104 (chaperone ATPase HSP104): involved in, IMP PMID:7984243; IBA; IEA
- HSP78 (chaperone ATPase HSP78): involved in, IMP PMID:16460754; IBA; IEA
- PEX1 (AAA family ATPase peroxin 1): involved in, IDA (part of protein import into peroxisome matrix, receptor recycling) PMID:16007078; IDA (part of protein import into peroxisome matrix) PMID:29321502; IDA PMID:29321502; IBA
- PEX15 (Pex15p): involved in, IDA (part of protein import into peroxisome matrix, receptor recycling) PMID:16007078
- PEX6 (AAA family ATPase peroxin 6): involved in, IDA (part of protein import into peroxisome matrix, receptor recycling) PMID:16007078; IDA (part of protein import into peroxisome matrix) PMID:29321502; IDA PMID:29321502; IBA
- SHP1 (protein phosphatase regulator SHP1): involved in, NAS PMID:31249134
- SPF1 (ion-transporting P-type ATPase SPF1): involved in, IDA PMID:32541053
- SSC1 (Hsp70 family ATPase SSC1): involved in, IMP PMID:8408192

Complexes and other annotated entities (2):
- CDC48-SHP1 AAA ATPase complex: involved in, NAS PMID:31249134
- 26S proteasome complex: involved in, IDA PMID:30929903

Identifier: GO:0043335
Parent terms: is a cellular process
